Gene set: positive regulation of insulin secretion
Species: Homo sapiens
Database: Harmonizome dataset GO Biological Process Annotations 2023
Description: Any process that activates or increases the frequency, rate or extent of the regulated release of insulin. (Gene Ontology, GO_0032024)
Link: http://amigo.geneontology.org/amigo/term/GO_0032024
Set type: biological process
Association: gene-biological process associations from curated gene annotations
Measurement: association by literature curation

Genes (41):
PSMD9, CFTR, BAD, MCU, ISL1, TRH, PDX1, GCG, TM7SF3, TRPM4, POLR2D, NLGN2, AACS, GLUD1, DOC2B, GCK, HLA-DRB1, PPP3CB, C2CD2L, TUNAR, GHRL, ACSL4, STX4, RFX6, MYRIP,
GPER1, IRS2, LRRC8A, FFAR1, SIRT6, GPLD1, CAPN10, PLA2G6, BAIAP3, NNAT, ADCY8, BLK, SLC30A8, ANO1, TCF7L2, SOX4
